# NONMMUG002553

Organism: Mus musculus
Source: miEAA, NPInter mature

microRNAs (3):
- mmu-miR-18a-5p
- mmu-miR-18b-5p
- mmu-miR-1251-5p
